protein C-terminal S-isoprenylcysteine carboxyl O-methyltransferase activity
Candida dubliniensis CD36, Gene Ontology annotations

Catalysis of the reaction: S-adenosyl-L-methionine + protein C-terminal S-farnesyl-L-cysteine = S-adenosyl-L-homocysteine + protein C-terminal S-farnesyl-L-cysteine methyl ester.

Identifier: GO:0004671
Synonyms: protein-S-isoprenylcysteine O-methyltransferase activity
Parent terms: is a protein C-terminal carboxyl O-methyltransferase activity; is a S-adenosylmethionine-dependent methyltransferase activity
Aspect: molecular function
Evidence codes: IEA electronic annotation

Genes annotated directly (1):
- CD36_61240 (uncharacterized protein): enables, IEA
